# hidrocystoma

Organism: Homo sapiens
Source: Harmonizome dataset DISEASES Text-mining Gene-Disease Association Evidence Scores
Set type: disease
Association: gene-disease associations from automated text-mining of biomedical literature
Measurement: association by text-mining

Genes (22):
PIP, SGTA, MFGE8, S100A11, S100A2, AZGP1, DCD, KRT15, KRT8, S100A7, S100A6, CLEC2A, S100P, S100A4, S100A8, IVL, LYZ, MKI67, NES, KRT7, CD44, CD68
